CHA4 (Cha4p)
Saccharomyces cerevisiae, TFLink, small-scale evidence

Targets (1):
- CHA1 (L-serine/L-threonine ammonia-lyase CHA1): array technology/partial DNA sequence identification by hybridization,chromatin immunoprecipitation array,electrophoretic mobility shift assay,reverse transcription pcr [Yeastract]; PMID 12399584, 15343339, 20385592, 22277656, 24170807, 8889513
